Organism: Homo sapiens
Source: Harmonizome dataset DGIdb Drug Targets 2026
Set type: drug
Association: protein-drug associations by data aggregation and curation
Measurement: association by data aggregation

Genes (37):
C10orf67 GALNT14 MECP2 DCK MBNL1 NSD2 ARSA PIM1 TOP2A SLCO1B1 RACGAP1 ABCG2 THPO WRN RAD52 NFKB1 BLM ABCB1 RGS4 FLT3 MPHOSPH8 HTT RECQL POLH CBX1
MAPK1 FEN1 YES1 POLI SMAD3 ATXN2 POLK ATAD5 KDM4A TP53 EHMT2 CYP3A4

Gene set: MITOXANTRONE
A hydroxyanthraquinone that has formula C22H28N4O6. (Chemical Entities of Biological Interest Ontology, CHEBI_50729)
Link: https://dgidb.org/results?searchType=drug&searchTerms=MITOXANTRONE
